PIPEROXAN
Homo sapiens, Probes & Drugs

Targets (10):
- SCN1A (sodium voltage-gated channel alpha subunit 1): biochemical pActivity 4.21
- ADRA1A (adrenoceptor alpha 1A): biochemical pActivity 6.06
- ADRA2A (adrenoceptor alpha 2A): biochemical pActivity 7.6
- ADRA2C (adrenoceptor alpha 2C): biochemical pActivity 7.6
- ADRA1B (adrenoceptor alpha 1B): biochemical pActivity 6.06
- ADRA1D (adrenoceptor alpha 1D): biochemical pActivity 6.06
- ADRA2B (adrenoceptor alpha 2B): biochemical pActivity 7.6
- HTR7 (5-hydroxytryptamine receptor 7): biochemical pActivity 6.44
- SCN3A (sodium voltage-gated channel alpha subunit 3): biochemical pActivity 4.21
- SCN2A (sodium voltage-gated channel alpha subunit 2): biochemical pActivity 4.21
